Organism: Caenorhabditis elegans
Source: WormEnrichr library GO Biological Process 2018
Set type: genes annotated to a Gene Ontology biological process

Genes (10):
- cgt-3 (Ceramide glucosyltransferase 3)
- dbl-1 (Protein dbl-1)
- drag-1 (Repulsive guidance molecule B homolog drag-1)
- lon-1 (Protein lon-1;SCP domain-containing protein)
- lon-2 (LONg)
- sma-3 (Dwarfin sma-3)
- tsp-12 (Tetraspanin-12)
- tsp-14 (Tetraspanin-14)
- tsp-21 (Tetraspanin-21)
- unc-40 (Netrin receptor unc-40)

Gene set: transforming growth factor beta receptor signaling pathway involved in regulation of multicellular organism growth (GO:1901048)
